Organism: Gallus gallus
Source: Gene Ontology annotations
Aspect: cellular component
Evidence codes: IEA electronic annotation

Genes annotated directly: part of, IEA (6):
RFC5, DSCC1, RFC4, RFC3, CHTF8, CHTF18

GO term: Ctf18 RFC-like complex
A heptameric complex related to replication factor C, which loads the DNA polymerase processivity factor proliferating cell nuclear antigen (PCNA) onto DNA and plays a vital role in chromosome cohesion. In Saccharomyces the subunits are known as Ctf18p, Rfc2p, Rfc3p, Rfc4p, Rfc5p, Dcc1p, and Ctf8p.
Identifier: GO:0031390
Synonyms: Ctf18-RFC; Ctf18-RLC; RFC (Ctf18)
Parent terms: is a nuclear protein-containing complex; part of chromosome
